MRTFA (myocardin related transcription factor A)
Homo sapiens, RegNetwork

Targets (6):
MYOCD, SUMO1, UBE2I, SRF, MRTFB, MRTFA
